Organism: Homo sapiens
Source: Harmonizome dataset HMDB Metabolites of Enzymes
Set type: metabolite
Association: protein-metabolite associations by manual literature curation
Measurement: association by literature curation

Genes (34):
APOA1, APOA4, APOA5, APOB, APOC3, APOE, CD36, CEL, CES1, CETP, CPT1A, CPT1B, CPT2, DGAT1, DGAT2, LIPA, LIPC, LIPE, LIPF, LIPG, LPL, MGLL, MOGAT1, MOGAT2, MOGAT3,
MTTP, P4HB, PLB1, PNLIP, PNLIPRP1, PNLIPRP2, PNPLA3, PNPLA4, SLC27A1

Gene set: TG(18:1(9Z)/20:3n6/18:1(9Z))
Link: http://www.hmdb.ca/metabolites/HMDB50061
